# pancreatic agenesis 2

Organism: Rattus norvegicus
Source: Rat Genome Database disease ontology annotations
Evidence codes: ISO sequence orthology

A pancreatic agenesis that has material basis in homozygous or compound heterozygous mutation in a distal enhancer of the PTF1A gene on chromosome 10p12.

Genes annotated directly (1):
- Ptf1a (pancreas associated transcription factor 1a): ISO from OMIM; ISO from ClinVar PMID:25741868

Identifier: DOID:0060988
Synonyms: PAGEN2; PANCREATIC HYPOPLASIA, CONGENITAL 2
Parent terms: is a autosomal recessive disease; is a pancreatic agenesis
